# adenine salvage

Organism: Homo sapiens
Source: Gene Ontology annotations
Aspect: biological process
Evidence codes: IBA biological aspect of ancestor; IEA electronic annotation

Any process that generates adenine, 6-aminopurine, from derivatives of it without de novo synthesis.

Genes annotated directly (1):
- APRT (adenine phosphoribosyltransferase): involved in, IEA; IBA

Identifier: GO:0006168
Synonyms: adenine salvage pathway
Parent terms: is a purine nucleobase salvage; is a adenine biosynthetic process
